Curated Gene Ontology annotations of one organism
Evidence codes: EXP inferred from experiment; ISS sequence or structural similarity

host cell Golgi apparatus (cellular component, GO:0044177)
- War-068 (CD2 homolog): located in, ISS

host cell cytoplasm (cellular component, GO:0030430)
- War-052 (Structural protein A137R): located in, ISS
- War-044 (Inhibitor of apoptosis protein): located in, ISS
- War-029 (Protein MGF 360-9L): located in, ISS
- War-103 (Phosphoprotein p30): located in, ISS
- War-083 (FAD-linked sulfhydryl oxidase): located in, ISS
- War-070 (Minor capsid protein M1249L): located in, ISS
- War-141 (Deoxyuridine 5'-triphosphate nucleotidohydrolase): located in, ISS
- War-089 (Protein B602L): located in, ISS
- War-144 (Probable AP endonuclease): located in, ISS
- A238L (IkB-like protein): located in, ISS
- War-119 (Protein D345L): located in, ISS
- War-121 (SUMO-1 cysteine protease S273R): located in, ISS
- War-122 (DNA topoisomerase 2): located in, ISS
- War-041 (Protein MGF 505-7R): located in, ISS
- War-126 (Protein H339R): located in, ISS
- UBC (Ubiquitin-conjugating enzyme E2): located in, ISS
- War-58 (Uncharacterized protein K205R): located in, ISS
- War-004 (Protein L83L): located in, ISS
- War-035 (Protein MGF 360-14L): located in, EXP PMID:35096660

host cell endoplasmic reticulum (cellular component, GO:0044165)
- War-051 (Apoptosis regulator Bcl-2 homolog): located in, ISS

host cell endoplasmic reticulum lumen (cellular component, GO:0044166)
- War-013 (Protein MGF 110-6L): located in, ISS

host cell endoplasmic reticulum membrane (cellular component, GO:0044167)
- War-152 (Transmembrane protein I329L): located in, ISS
- War-067 (Lectin-like protein EP153R): located in, ISS
- War-136 (Inner membrane protein p54): located in, ISS
- War-117 (Minor capsid protein p17): located in, ISS

host cell endoplasmic reticulum-Golgi intermediate compartment (cellular component, GO:0044172)
- War-009 (Protein MGF 110-4L): located in, ISS

host cell membrane (cellular component, GO:0033644)
- War-068: located in, ISS
- War-142 (Inner membrane protein pE248R): located in, ISS

host cell mitochondrion (cellular component, GO:0033650)
- War-051: located in, ISS

host cell nucleus (cellular component, GO:0042025)
- War-102 (Polyprotein pp220): located in, ISS
- War-103: located in, ISS
- War-144: located in, ISS
- A238L: located in, ISS
- War-126: located in, ISS
- UBC: located in, ISS

host cell plasma membrane (cellular component, GO:0020002)
- War-003 (Inner membrane protein p22): located in, ISS

host cell rough endoplasmic reticulum (cellular component, GO:0044168)
- War-112 (mRNA-decapping protein g5R): located in, ISS

virion membrane (cellular component, GO:0055036)
- War-064 (Transmembrane protein EP84R): located in, ISS
- War-068: located in, ISS
- War-136: located in, ISS
- War-127 (Inner membrane protein H108R): located in, ISS
- War-140 (Inner membrane protein E199L): located in, ISS
- War-108 (Inner membrane protein p12): located in, ISS
- War-003: located in, ISS
- War-142: located in, ISS
- War-117: located in, ISS

ATP hydrolysis activity (molecular function, GO:0016887)
- War-116 (Early transcription factor large subunit homolog): enables, ISS

DNA polymerase activity (molecular function, GO:0034061)
- War-107 (Repair DNA polymerase X): enables, ISS

diphosphoinositol-polyphosphate diphosphatase activity (molecular function, GO:0008486)
- War-112: enables, ISS

mRNA 5'-triphosphate monophosphatase activity (molecular function, GO:0140818)
- War-111 (mRNA-capping enzyme): enables, ISS

thiol oxidase activity (molecular function, GO:0016972)
- War-083: enables, ISS

ubiquitin conjugating enzyme activity (molecular function, GO:0061631)
- UBC: enables, ISS

Organism: African swine fever virus warthog/Namibia/Wart80/1980
